GO term: ABC-type phosphonate transporter activity
Species: Escherichia coli K-12
Database: Gene Ontology annotations
Description: Enables the transfer of a solute or solutes from one side of a membrane to the other according to the reaction: ATP + H2O + phosphonate(out) = ADP + phosphate + phosphonate(in). A phosphonate is any salt, anion, or ester of phosphonic acid (HPO(OH)2).
Identifier: GO:0015416
Synonyms: phosphonate ABC transporter
Parent terms: is a ABC-type transporter activity
Aspect: molecular function
Evidence codes: IEA electronic annotation

Genes annotated directly (1):
- phnC (phosphonate/phosphate ABC transporter ATP binding subunit): enables, IEA
